Organism: Homo sapiens
Source: Harmonizome dataset PFOCR Pathway Figure Associations 2024
Set type: pathway
Association: protein-pathway associations extracted from figures in published literature
Measurement: association by literature curation

Genes (7):
- BAD (BCL2 associated agonist of cell death)
- EGFR (epidermal growth factor receptor)
- MDM2 (MDM2 proto-oncogene)
- MTOR (mechanistic target of rapamycin kinase)
- PDK1 (pyruvate dehydrogenase kinase 1)
- PTEN (phosphatase and tensin homolog)
- RHO (rhodopsin)

Gene list: PMC3116122__F1
PI3K pathway activates different processes that regulate proliferation, apoptosis and migration (Pathway Figure Optical Character Recognition, )
Study: PMC3116122
Link: https://pfocr.wikipathways.org/figures/PMC3116122__F1.html
